Organism: Saccharomyces cerevisiae S288C
Source: Gene Ontology annotations
Aspect: biological process
Evidence codes: IMP mutant phenotype

Genes annotated directly (1):
- CBF1 (Cbf1p): involved in, IMP PMID:15302821

GO term: negative regulation of ceramide biosynthetic process
Any process that stops, prevents or reduces the frequency, rate or extent of a ceramide biosynthetic process.
Identifier: GO:1900060
Synonyms: down regulation of ceramide anabolism; down regulation of ceramide biosynthesis; down regulation of ceramide formation; down regulation of ceramide synthesis; down-regulation of ceramide anabolism; down-regulation of ceramide biosynthesis
Parent terms: is a negative regulation of sphingolipid biosynthetic process; is a regulation of ceramide biosynthetic process
Regulates: negatively regulates ceramide biosynthetic process
